Organism: Saccharomyces cerevisiae S288C
Source: Alliance of Genome Resources disease annotations
Evidence codes: IEA electronic annotation

Associated genes (1):
- FMS1 (polyamine oxidase): implicated via orthology, IEA based on MAOA (Hsa)

Disease: panic disorder
An anxiety disorder that is characterized by unexpected and repeated episodes of intense fear accompanied by physical symptoms that may include chest pain, heart palpitations, shortness of breath, dizziness, or abdominal distress.
Identifier: DOID:594
Synonyms: panic anxiety syndrome; Panic Attack; Panic Attacks; Panic Disorders
Parent terms: is a anxiety disorder
